# Spot Pigmented

Organism: Homo sapiens
Source: Harmonizome dataset DisGeNET Gene-Disease Associations
Set type: disease
Association: gene-disease associations curated from genetic association studies
Measurement: genetic association by data aggregation from genome-wide association and other genetic association studies

Genes (8):
BNC2 PRKACB COL1A2 PRKACA MC1R RALY CYP1A1 IRF4

Link: https://www.disgenet.org/browser/0/1/0/C0858864
